Disease: respiratory syncytial virus infectious disease
Species: Homo sapiens
Database: Rat Genome Database disease ontology annotations
Description: A viral infectious disease that results in infection located in upper respiratory tract or located in lower respiratory tract, has material basis in Human respiratory syncytial virus (Orthopneumovirus hominis), which is transmitted by droplet spread of nasal secretions from an infected person while coughing or sneezing, or transmitted by contaminated fomites. The infection has symptom runny nose, has symptom fever, has symptom cough, has symptom wheezing, and has symptom respiratory distress.
Identifier: DOID:1273
Synonyms: respiratory syncytial virus; respiratory syncytial virus infection; RSV; RSV infection; RSV infectious disease
Parent terms: is a Pneumovirus Infections; is a Respiratory Tract Infections; is a viral infectious disease
Child terms with annotated genes: Respiratory syncytial virus bronchiolitis (1)
Evidence codes: EXP inferred from experiment; IAGP association of genotype and phenotype; IDA direct assay; IEP expression pattern; IGI genetic interaction; ISO sequence orthology

Genes annotated directly (65):
- ACE2 (angiotensin converting enzyme 2): severity, ISO PMID:26813885 | treatment, IDA PMID:26813885
- AICDA (activation induced cytidine deaminase): treatment, ISO PMID:27721128
- CCL1 (C-C motif chemokine ligand 1): ISO PMID:11134301
- CCL11 (C-C motif chemokine ligand 11): ISO PMID:10955955
- CCL17 (C-C motif chemokine ligand 17): IEP PMID:17641031
- CCL5 (C-C motif chemokine ligand 5): ISO PMID:19124761
- CCR5 (C-C motif chemokine receptor 5): IAGP PMID:12964123; IEP PMID:18439876
- CD1D (CD1d molecule): ameliorates, ISO PMID:32463330
- CD274 (CD274 molecule): ISO PMID:25465101 | severity, ISO PMID:25465101
- CD28 (CD28 molecule): IEP PMID:18056387
- CFTR (CF transmembrane conductance regulator): ISO PMID:20015999
- CX3CR1 (C-X3-C motif chemokine receptor 1): ISO PMID:16424189 | severity, ISO PMID:12941892
- CXCL1 (C-X-C motif chemokine ligand 1): ISO PMID:20843364
- CXCL10 (C-X-C motif chemokine ligand 10): ISO PMID:18624292
- CXCL8 (C-X-C motif chemokine ligand 8): IEP PMID:29325581
- CXCL9 (C-X-C motif chemokine ligand 9): ISO PMID:15916706
- CXCR3 (C-X-C motif chemokine receptor 3): ISO PMID:18624292
- DNASE1 (deoxyribonuclease 1): EXP from CTD PMID:28780505
- HLA-G (major histocompatibility complex, class I, G): IEP PMID:10706505
- ICAM1 (intercellular adhesion molecule 1): EXP from CTD PMID:17425601; IEP PMID:20209309
- IFNG (interferon gamma): EXP from CTD PMID:21937650; IEP PMID:19352211
- IL10 (interleukin 10): severity, IEP PMID:20209309
- IL13 (interleukin 13): ISO PMID:18250447
- IL17A (interleukin 17A): severity, IEP PMID:19738511
- IL18 (interleukin 18): IAGP PMID:18043444; ISO PMID:20130064
- IL27 (interleukin 27): ameliorates, ISO PMID:22301139
- IL2RA (interleukin 2 receptor subunit alpha): ISO PMID:20639494
- IL33 (interleukin 33): ISO PMID:26044350; ISO PMID:28771101
- IL33R (interleukin 33 receptor): ISO PMID:11283151
- IL5 (interleukin 5): severity, ISO PMID:25410867
- IL5RA (interleukin 5 receptor subunit alpha): IEP PMID:16734609
- IL6 (interleukin 6): IEP PMID:19352211 | severity, IEP PMID:20622030
- IL9 (interleukin 9): ISO PMID:19915054 | susceptibility, IAGP PMID:20503287
- IRF1 (interferon regulatory factor 1): ISO PMID:20045913
- MARCO (macrophage receptor with collagenous structure): severity, IGI PMID:32740454
- MICA (MHC class I polypeptide-related sequence A): IAGP PMID:28925058
- MIR21 (microRNA 21): ameliorates, ISO PMID:27448447
- MMP2 (matrix metallopeptidase 2): ISO PMID:17254480
- MMP9 (matrix metallopeptidase 9): ISO PMID:17254480
- MUC5AC (mucin 5AC, oligomeric mucus/gel-forming): ISO PMID:15130904
- MX1 (MX dynamin like GTPase 1): severity, IGI PMID:32740454
- NGF (nerve growth factor): ISO PMID:19824047
- NGFR (nerve growth factor receptor): ISO PMID:19824047
- NOS2 (nitric oxide synthase 2): treatment, ISO PMID:39606255
- PDCD1 (programmed cell death 1): IEP PMID:25465101; ISO PMID:25465101
- PDE12 (phosphodiesterase 12): EXP from CTD PMID:26055709
- RIPK3 (receptor interacting serine/threonine kinase 3): ameliorates, ISO PMID:33303545
- RSAD2 (radical S-adenosyl methionine domain containing 2): ISO PMID:23018837 | treatment, IDA PMID:23018837
- SARM1 (sterile alpha and TIR motif containing 1): EXP from CTD PMID:24478430
- SCGB1A1 (secretoglobin family 1A member 1): ISO PMID:12847279
- SFTPA1 (surfactant protein A1): IEP PMID:10194154 | susceptibility, IAGP PMID:19287351
- SFTPB (surfactant protein B): IEP PMID:10194154 | severity, IAGP PMID:17498296
- SFTPC (surfactant protein C): IAGP PMID:17121584; ISO PMID:19304906
- SFTPD (surfactant protein D): IEP PMID:10194154 | susceptibility, IAGP PMID:19287351
- TAC1 (tachykinin precursor 1): ISO PMID:10516226
- TACR1 (tachykinin receptor 1): treatment, ISO PMID:10516226
- TICAM1 (TIR domain containing adaptor molecule 1): EXP from CTD PMID:24478430
- TLR2 (toll like receptor 2): ISO PMID:19019963
- TLR3 (toll like receptor 3): ISO PMID:16424225
- TLR4 (toll like receptor 4): IAGP PMID:17709532; ISO PMID:19019963 | susceptibility, IAGP PMID:17264400
- TLR6 (toll like receptor 6): ISO PMID:19019963
- TLR7 (toll like receptor 7): IEP PMID:19386802
- TLR8 (toll like receptor 8): IEP PMID:19386802 | severity, IGI PMID:32740454
- TNF (tumor necrosis factor): ISO PMID:15791294
- TSLP (thymic stromal lymphopoietin): IEP PMID:28471975; ISO PMID:27156176 | sexual dimorphism, ISO PMID:31076663

Shown not to apply (1):
- TLR4 : no association, IAGP PMID:17449325

Further genes annotated to more specific terms (1):
- GC (GC vitamin D binding protein)
